Organism: Sus scrofa
Source: Gene Ontology annotations
Aspect: biological process
Evidence codes: IBA biological aspect of ancestor; IEA electronic annotation

Genes annotated directly (3):
- ACTN3 (actinin alpha 3): involved in, IEA
- DMD (dystrophin): involved in, IBA
- SCN5A (sodium voltage-gated channel alpha subunit 5): involved in, IEA

Further genes annotated to more specific terms (113):
INS, TNFRSF1B, SPX, ADRB2, TNFRSF1A, A0A8W4FMC1, SCN4A, SETD3, DSP, CASQ1, EDN3, AKAP9, ADRB3, LMNA, ATP2A2, PGR, CAMK2D, JUP, RGS2, EDN2, ADRA1B, LMCD1, OXTR, SCN10A, GSK3A,
HAND2, GPER1, PKP2, MYOCD, TRPM4, RNF207, TNNI3, GRK2, AKAP6, SMAD7, CTNNA3, CALHM5, PLN, TACR2, MYMK, ZDHHC21, RHOA, ADGRD1, CHRM3, ADRA1A, KBTBD13, GJA5, ATP2B1, RYR2, ACE2,
SPHK1, DOCK5, ANK2, EDN1, SOD1, CLIC2, OXT, NMU, TNNT1, FOXO3, P2RX4, HCN4, BDKRB1, MYL3, CHRM2, PDE9A, GATA5, DSC2, ATP1B1, SLC9A1, CASQ2, TRPC3, ATP1A2, ADRA2C, FKBP1B,
CACNA1C, ADRA2B, HRC, ATP2B4, TNNT3, MYLK2, F2R, FKBP1A, FBXO32, MTPN, ADRA2A, TNNC1, MYOG, KCNMA1, TACR1, SMAD4, TNNT2, CAV3, C5H12orf57, NEUROG1, CAMK2G, RANGRF, CTTN, DMPK, NOTCH1,
HDAC4, TNNI3K, KCNQ1, SLC8A3, SRI, TIFAB, TNNC2, TRPV4, MYLK, KCNJ2, NPPA, BMP10, SRF

GO term: regulation of muscle system process
Any process that modulates the frequency, rate or extent of a muscle system process, a multicellular organismal process carried out by any of the organs or tissues in a muscle system.
Identifier: GO:0090257
Parent terms: is a regulation of system process
Regulates: regulates muscle system process
Child terms with annotated genes: regulation of muscle contraction (90); regulation of muscle hypertrophy (23); regulation of muscle adaptation (28); regulation of relaxation of muscle (8)
